Set: frequencies
Species: Homo sapiens
Database: Harmonizome dataset GeneRIF Biological Term Annotations
Set type: biological term
Association: gene-biological term associations from literature-supported statements describing functions of genes
Measurement: association by literature curation

Genes (569):
CYP2R1, HLA-DQA1, MYCN, FHIT, TPH1, FUT2, LY6G6D, NAT2, NRG1, RUNX1, SCN2A, RHO, COL17A1, FCGR3B, NOD2, HLA-DQB1, PDGFRA, MMP2, ITGAM, CYP2C8, SULT1A1, TRB, COL9A2, BRD2, GSTO1,
ITGB3, GAST, TAS2R38, KIT, TYMS, ADH1B, P2RY12, KIR3DL1, FMO3, CCL5, ACADM, RAD51, CD28, CYP21A2, FCGR3A, CYP7A1, GABRR1, CETP, BCHE, MMP9, CYP2E1, ARNT, PECAM1, CHEK2, ESR2,
F2, CYP2C19, IL2RB, ACVR2A, CYP3A5, BTN2A1, TOMM40, ALK, PARK16, NQO1, PITX3, CLOCK, TIRAP, MC4R, PTGS1, GJB6, LPL, IL1B, MCM6, MAPT, TUBB, BDNF, PDCD1, LOX, HNF1A,
APC, CD14, PRSS1, USP26, BRCA1, IL17F, CYP3A43, FGB, ABL1, SDHB, ADRB1, SORL1, LRRK2, ANK1, TF, HSPD1, F8, CTLA4, COL9A3, CYP2B6, ATXN1, CRLF2, MFSD2A, CYP2A13, PSMB8,
HSD17B1, CYP1A1, CRB1, CCL4, SRD5A2, CA4, ALDH2, GLA, ACVRL1, CCR5, GCK, NYX, TP73, IGF2, DUOX2, TK1, FCGR2A, MICA, SLC19A1, ERCC4, ITPA, ITGA2, MMP8, ANXA10, CYP2C9,
GSTZ1, AGER, CR1, NEFM, KRAS, RPSA, MEN1, HLA-B, NRTN, HOXD12, TBXA2R, SOD3, GABRB3, UCP3, SULT1A2, ESD, HTR2A, DST, COL2A1, HOXD11, NME8, DRD3, MTHFD1, DNMT3B, DHFR,
ALPL, PTGS2, CYP11B2, GJC2, ESR1, TPMT, TRIT1, MAOA, KIR2DS3, GLO1, MYO1A, SLC44A2, MECP2, PBRM1, APOA5, ERCC2, NR1I2, PCLO, TAS1R3, TWIST1, PSPN, BDKRB2, TNFAIP3, POLB, IL12B,
PSMB9, TPD52, EPHX1, CXCL8, GBA1, GDNF, FCRL3, TAP1, ITGAX, GSTT1, KIR3DL2, CDH1, NOX4, HIF1A, KIR3DL3, KIR3DS1, PTGDR2, HLA-DPB1, SLC6A3, DUOX1, RASSF1, SREBF1, CFH, SERPINE1, CD4,
JAK1, SFTPB, GSTA1, CDKN2A, CX3CR1, TNFRSF9, KLK1, TLR4, MAOB, PDE3A, TGFB1, TAS1R1, BRAF, FPGS, LIPA, CEBPA, RHCE, ACP1, VEGFA, FXN, UGT1A7, ITGA4, IFNL3, MPO, TLR5,
CYP1A2, IL15RA, SOD2, CTDSPL, GJB2, KIR2DS1, F5, TSHR, NFKB1, ITGAL, SOX18, MBL2, PPARA, PAH, CYP27B1, TFAM, HSPA1L, HTR2C, CFTR, ADRA2C, NPTX2, CD209, IL1R1, TP53, SYN1,
MEFV, CCR2, MC1R, HSPA1A, HSD17B2, SERPINA12, ATXN2, MTR, USH2A, CD40, ICOS, PML, GHRL, PGR, UGT1A1, PIK3CA, GALT, IL10, XRCC4, VKORC1, NR5A1, IRF1, HBB, MYO1G, TCF7L2,
IL16, HP, BCL2, ARHGAP45, GPX1, ADRB2, G6PD, EXO1, HLA-DPA1, CYP2A6, DRD4, IL17A, PTPN22, AGT, NPY, HLA-C, TAF1, ACTN3, ADRB3, TFRC, SELP, HBA1, MIF, CD86, RET,
GJB1, GSTP1, SCNN1A, SLC26A4, NAT1, TERT, FBXW7, BTD, TNF, GSTM1, SLCO2B1, MMP1, VDR, PMP22, HLA-E, ADD1, ACE, IFNG, MYD88, CDH13, NOTCH4, RHD, COMT, EGFR, CCL3,
KIR2DL4, H19, CYP46A1, GP1BA, TFAP2B, DMPK, SLC6A4, AS3MT, DRD2, TLR9, MTRR, OGG1, IDH1, TLR2, CIITA, IFNL4, FUT3, ENG, BCL6, ICAM1, SPINK1, CASP3, SMN1, CREB1, ABCB1,
WIF1, MYH9, TNFRSF11A, AHI1, TPH2, PON2, SLC40A1, FTO, CD83, GC, HFE, PON1, HLA-DRB4, GHR, ERBB4, AGXT, BIRC5, FCN2, NBN, NOS1, TET1, ACKR1, CYP3A4, PPARG, BCR,
GSTO2, KCNJ9, NOS2, MGP, HTR1A, ABCA1, MCPH1, SF3B1, ABCC11, DYSF, MIR137, FGA, CCL2, NTNG1, PER3, MIR143, IL4R, WFS1, TBX21, SLC30A8, SETD2, BRCA2, PRPF31, BBS1, OCA2,
FBN1, F12, CTRC, CXCL12, GABRR3, POLH, CYP2D6, ATP7B, SERPINA1, TNFSF13B, TAX1BP1, A2M, CRP, PLAUR, PGM1, KIR2DS2, MLH1, XRCC3, TBP, HSPA5, CYP17A1, MAP1LC3A, SELE, SLCO1B3, ANKK1,
IL15, HNF4A, FOXP3, ERCC1, ANGPT2, KCNJ5, CHMP2B, NPHS2, STX1A, MEF2C, TGFB2, GALNT11, IL1A, MMP7, IDE, TAP2, EDN1, GDF5, ABCC2, SLC25A12, KCNE3, IL11, SFTPC, LEP, VHL,
PARP1, GSTM3, MUC1, ADCYAP1, FLT3, HRAS, IL6, EGF, CERT1, OPN4, PTGIR, CAT, HLA-DRB1, MICB, APOE, SLIT2, GABRR2, CD80, MUC6, SLC4A1, DNMT3A, IL1RN, RB1, PARK7, PRF1,
SLCO1A2, PARL, MEF2A, AGTR1, CR2, ERBB2, AMPD1, FCER1A, CD276, RFC1, IL3, IRS2, MAP4K3, RRP9, GNB3, CXCL5, SLCO1B1, IL27, SEMG1, FGD1, MDM2, NPM1, ALAD, UCP2, ABCG2,
SCN5A, DEFB1, PRNP, IMPDH2, PROZ, KDM5C, HSPA1B, KIR2DL5A, TGFB3, POLG, ADIPOQ, FLG, LCT, PTH1R, APEX1, CTSD, IL12RB2, RGS2, MYC, JAK2, IL22, CTNNB1, COL6A4P1, LEPR, BAP1,
REV1, MPL, SOD1, B3GALNT1, ARTN, IL4, UGT1A4, DAPK1, HOXD13, APOA1, DBH, RARA, LRP1, IRF6, SCGB3A1, CACNA1C, CHIT1, FASLG, MTHFR, AHR, NOS3, XRCC1, ADH1C, IL7R, PRPH2,
TNFSF4, ATXN3, RTN4, C3, PTEN, MPZ, IFNA1, LINGO1, GNAS, HLA-A, ITGA2B, CALCA, UNG, GRN, TG, CLDN14, MMP3, ABO, SLC11A1
